Organism: Homo sapiens
Source: Human Phenotype Ontology gene annotations (part 2 of 3)

Genes with this phenotype in their diseases, continued:
- HLA-DRB1: Sarcoidosis (ORPHA:797, occasional); Systemic-onset juvenile idiopathic arthritis (ORPHA:85414, occasional); sarcoidosis (OMIM:181000, occasional)
- HMBS: ENCEPHALOPATHY, PORPHYRIA-RELATED (OMIM:620704, 2/3)
- HMGCL: 3-hydroxy-3-methylglutaric aciduria (ORPHA:20, frequent); 3-hydroxy-3-methylglutaric aciduria (OMIM:246450, 13/34)
- HMGCS2: 3-hydroxy-3-methylglutaryl-CoA synthase deficiency (OMIM:605911, 15/18)
- HMOX1: heme oxygenase 1 deficiency (OMIM:614034, 1/1); Heme oxygenase-1 deficiency (ORPHA:562509, very frequent)
- HNF1A: Hyperinsulinism due to HNF1A deficiency (ORPHA:324575, very rare)
- HNF4A: Fanconi renotubular syndrome 4 with maturity-onset diabetes of the young (OMIM:616026, 1/1); Congenital hyperinsulinism due to HNF4A deficiency (ORPHA:263455, very frequent)
- HPGD: Pachydermoperiostosis (ORPHA:2796, occasional)
- HSD17B4: d-bifunctional protein deficiency (OMIM:261515, 32/73)
- HSD3B7: Congenital bile acid synthesis defect type 1 (ORPHA:79301, very frequent); congenital bile acid synthesis defect 1 (OMIM:607765, 12/13)
- HYMAI: Paternal uniparental disomy of chromosome 6 syndrome (ORPHA:96191, very frequent)
- HYOU1: granulocytopenia with immunoglobulin abnormality (OMIM:233600, 1/1)
- ICOS (inducible T cell costimulator): immunodeficiency, common variable, 2 (OMIM:240500); immunodeficiency, common variable, 1 (OMIM:607594)
- IDS: mucopolysaccharidosis type 2 (OMIM:309900, 1/1)
- IDUA: Hurler syndrome (OMIM:607014); Hurler-Scheie syndrome (OMIM:607015); Scheie syndrome (ORPHA:93474, frequent); 2 more
- IFIH1: Aicardi-Goutieres syndrome 7 (OMIM:615846, 2/5)
- IFT122 (intraflagellar transport 122): cranioectodermal dysplasia 1 (OMIM:218330, 1/10)
- IFT140: short-rib thoracic dysplasia 9 with or without polydactyly (OMIM:266920, 2/10)
- IFT172: short-rib thoracic dysplasia 10 with or without polydactyly (OMIM:615630)
- IFT56: biliary, renal, neurologic, and skeletal syndrome (OMIM:619534, 6/6)
- IGF2: Beckwith-Wiedemann syndrome (OMIM:130650)
- IL12A: Primary biliary cholangitis (ORPHA:186, frequent)
- IL12RB1: Primary biliary cholangitis (ORPHA:186, frequent)
- IL18BP: hepatitis, fulminant viral, susceptibility to (OMIM:618549, 1/1)
- IL1RN: sterile multifocal osteomyelitis with periostitis and pustulosis (OMIM:612852)
- IL2RB: immunodeficiency 63 with lymphoproliferation and autoimmunity (OMIM:618495)
- IL2RG: T-B+NK- severe combined immunodeficiency due to gamma chain deficiency (ORPHA:276, very rare); T-B+ severe combined immunodeficiency due to gamma chain deficiency (OMIM:300400); Omenn syndrome (ORPHA:39041, very frequent)
- IL6: Systemic-onset juvenile idiopathic arthritis (ORPHA:85414, occasional)
- IL7R: immunodeficiency 104 (OMIM:608971); Omenn syndrome (ORPHA:39041, very frequent)
- INPP5E: Joubert syndrome with hepatic defect (ORPHA:1454, very frequent)
- INPPL1: Opsismodysplasia (ORPHA:2746, occasional)
- INSR: Donohue syndrome (OMIM:246200, 1/3); Donohue syndrome (ORPHA:508, frequent)
- IRF1: immunodeficiency 117 (OMIM:620668, 1/2)
- IRF4: Whipple disease (ORPHA:3452, frequent); immunodeficiency 131 (OMIM:621097, 1/6)
- IRF5: Primary biliary cholangitis (ORPHA:186, frequent)
- IRF8 (interferon regulatory factor 8): immunodeficiency 32B (OMIM:226990, 1/1)
- ITCH: syndromic multisystem autoimmune disease due to ITCH deficiency (OMIM:613385, 9/10)
- ITK: lymphoproliferative syndrome 1 (OMIM:613011, 2/2)
- ITPR3: immunodeficiency 133 (OMIM:621254, 1/1)
- JAK2: Budd-Chiari syndrome (ORPHA:131, frequent); Primary myelofibrosis (ORPHA:824, frequent); myelofibrosis (OMIM:254450, 2/2); 1 more
- JAM3: porencephaly-microcephaly-bilateral congenital cataract syndrome (OMIM:613730, 3/3)
- KCNH1: Zimmermann-Laband syndrome 1 (OMIM:135500); Zimmermann-Laband syndrome (ORPHA:3473, occasional)
- KCNJ11: Autosomal dominant hyperinsulinism due to Kir6.2 deficiency (ORPHA:276580, occasional)
- KCNN3: Zimmermann-Laband syndrome (ORPHA:3473, occasional)
- KCNN4: dehydrated hereditary stomatocytosis 2 (OMIM:616689)
- KCNQ1: Beckwith-Wiedemann syndrome (OMIM:130650)
- KCNQ1OT1: Beckwith-Wiedemann syndrome (OMIM:130650)
- KIF12: cholestasis, progressive familial intrahepatic, 8 (OMIM:619662, 2/3)
- KIF20A: cardiomyopathy, familial restrictive, 6 (OMIM:619433, 1/2); Familial isolated restrictive cardiomyopathy (ORPHA:75249, occasional)
- KIT: Systemic mastocytosis with associated hematologic neoplasm (ORPHA:98849, occasional)
- KLF1 (KLF transcription factor 1): Hereditary persistence of fetal hemoglobin-beta-thalassemia syndrome (ORPHA:46532, frequent); anemia, congenital dyserythropoietic, type IVa (OMIM:613673, 2/3); congenital dyserythropoietic anemia type IVb (OMIM:620969, 1/1)
- KPTN: macrocephaly-developmental delay syndrome (OMIM:615637, 1/9)
- KRAS: Noonan syndrome (ORPHA:648, frequent)
- LACC1: Systemic-onset juvenile idiopathic arthritis (ORPHA:85414, occasional)
- LAMA5: bent bone dysplasia syndrome 2 (OMIM:620076, 1/3)
- LAMP2: Danon disease (ORPHA:34587, occasional)
- LARS1 (leucyl-tRNA synthetase 1): infantile liver failure syndrome 1 (OMIM:615438)
- LBR (lamin B receptor): Greenberg dysplasia (OMIM:215140, 4/5); Reynolds syndrome (ORPHA:779, very frequent); Reynolds Syndrome (OMIM:613471)
- LCAT: Fish-eye disease (ORPHA:79292, occasional)
- LDB3: cardiomyopathy, dilated, 2l (OMIM:621237, 1/1)
- LIG4: LIG4 syndrome (ORPHA:99812, occasional)
- LIPA: Wolman disease (ORPHA:75233, very frequent); Cholesteryl ester storage disease (ORPHA:75234, very frequent); Wolman disease (OMIM:620151, 3/3); 1 more
- LIPE: LIPE-related familial partial lipodystrophy (ORPHA:435660, very frequent)
- LMBRD1: methylmalonic aciduria and homocystinuria type cblF (OMIM:277380, 2/12)
- LMNA: Autosomal semi-dominant severe lipodystrophic laminopathy (ORPHA:280365, very frequent); Familial partial lipodystrophy, Dunnigan type (ORPHA:2348, very frequent); familial partial lipodystrophy, Dunnigan type (OMIM:151660, 2/2); 2 more
- LPIN2: Majeed syndrome (ORPHA:77297, frequent)
- LRP5: Isolated polycystic liver disease (ORPHA:2924, very frequent)
- LTBP3: Geleophysic dysplasia (ORPHA:2623, occasional)
- LYN: autoinflammatory disease, systemic, with vasculitis (OMIM:620376, 1/1)
- LYRM4: combined oxidative phosphorylation deficiency 19 (OMIM:615595, 1/2)
- LYST: Chediak-Higashi syndrome (OMIM:214500, 2/4)
- LZTR1: Noonan syndrome (ORPHA:648, frequent)
- MADD: deeah syndrome (OMIM:619004, 4/12); neurodevelopmental disorder with dysmorphic facies, impaired speech, and hypotonia (OMIM:619005, 1/9)
- MAGT1: congenital disorder of glycosylation Icc (OMIM:301031, 1/2)
- MAN2B1: alpha-mannosidosis (OMIM:248500)
- MAN2B2: Congenital disorder of glycosylation, type 1EE (OMIM:621140, 1/1)
- MAP2K1: Langerhans cell histiocytosis (ORPHA:389, frequent)
- MARS1: severe early-onset pulmonary alveolar proteinosis due to MARS deficiency (OMIM:615486, 25/29)
- MCM4: primary immunodeficiency with natural-killer cell deficiency and adrenal insufficiency (OMIM:609981)
- MCTS1: immunodeficiency 118 (OMIM:301115, 2/7)
- MED12 (mediator complex subunit 12): cholestasis-pigmentary retinopathy-cleft palate syndrome (OMIM:301068, 1/4)
- MEFV: autosomal recessive familial Mediterranean fever (OMIM:249100)
- MEG3: Kagami-Ogata syndrome due to paternal uniparental disomy of chromosome 14 (ORPHA:96334, occasional)
- MET: Pediatric hepatocellular carcinoma (ORPHA:33402, very frequent)
- MFN2: Multiple symmetric lipomatosis (ORPHA:2398, frequent)
- MICU1: proximal myopathy with extrapyramidal signs (OMIM:615673, 2/8)
- MIF: Systemic-onset juvenile idiopathic arthritis (ORPHA:85414, occasional)
- MMAA (metabolism of cobalamin associated A): methylmalonic aciduria, cblA type (OMIM:251100)
- MMAB: methylmalonic aciduria, cblB type (OMIM:251110)
- MMACHC: methylmalonic aciduria and homocystinuria type cblC (OMIM:277400, 1/3)
- MMEL1: Primary biliary cholangitis (ORPHA:186, frequent)
- MMUT: Vitamin B12-unresponsive methylmalonic acidemia type mut- (ORPHA:79312, occasional); Vitamin B12-unresponsive methylmalonic acidemia type mut0 (ORPHA:289916, frequent); methylmalonic aciduria due to methylmalonyl-CoA mutase deficiency (OMIM:251000)
- MOGS (mannosyl-oligosaccharide glucosidase): MOGS-CDG (ORPHA:79330, occasional); MOGS-congenital disorder of glycosylation (OMIM:606056, 1/1)
- MPC1: mitochondrial pyruvate carrier deficiency (OMIM:614741)
- MPI: MPI-congenital disorder of glycosylation (OMIM:602579, 2/2); MPI-CDG (ORPHA:79319, very frequent)
- MPL: Primary myelofibrosis (ORPHA:824, frequent); myelofibrosis (OMIM:254450, 2/2)
- MPV17: mitochondrial DNA depletion syndrome 6 (hepatocerebral type) (OMIM:256810, 24/35)
- MRAS: Noonan syndrome (ORPHA:648, frequent)
- MRPL3: combined oxidative phosphorylation defect type 9 (OMIM:614582, 3/4)
- MRPS28: combined oxidative phosphorylation deficiency 47 (OMIM:618958, 1/1)
- MRPS7: combined oxidative phosphorylation deficiency 34 (OMIM:617872, 1/2)
- MST1: Primary sclerosing cholangitis (ORPHA:171, frequent)
- MT-ATP6: Mitochondrial DNA-associated Leigh syndrome (ORPHA:255210, occasional); Isolated ATP synthase deficiency (ORPHA:254913, occasional)
- MT-ATP8: Isolated ATP synthase deficiency (ORPHA:254913, occasional)
- MT-CYB: Histiocytoid cardiomyopathy (ORPHA:137675, occasional)
- MT-ND1: Isolated complex I deficiency (ORPHA:2609, very frequent); Mitochondrial DNA-associated Leigh syndrome (ORPHA:255210, occasional)
- MT-ND2: Isolated complex I deficiency (ORPHA:2609, very frequent); Mitochondrial DNA-associated Leigh syndrome (ORPHA:255210, occasional)
- MT-ND3 (mitochondrially encoded NADH dehydrogenase 3): Isolated complex I deficiency (ORPHA:2609, very frequent); Mitochondrial DNA-associated Leigh syndrome (ORPHA:255210, occasional)
- MT-ND4: Mitochondrial DNA-associated Leigh syndrome (ORPHA:255210, occasional)
- MT-ND5: Mitochondrial DNA-associated Leigh syndrome (ORPHA:255210, occasional)
- MT-ND6: Mitochondrial DNA-associated Leigh syndrome (ORPHA:255210, occasional)
- MT-TE: Mitochondrial myopathy with reversible cytochrome C oxidase deficiency (ORPHA:254864, occasional)
- MT-TK: Mitochondrial DNA-associated Leigh syndrome (ORPHA:255210, occasional)
- MT-TL1: Mitochondrial DNA-associated Leigh syndrome (ORPHA:255210, occasional)
- MT-TN (mitochondrially encoded tRNA asparagine): mitochondrial complex IV deficiency, nuclear type 1 (OMIM:220110)
- MT-TS1: mitochondrial complex IV deficiency, nuclear type 1 (OMIM:220110)
- MT-TV: Mitochondrial DNA-associated Leigh syndrome (ORPHA:255210, occasional)
- MT-TW: Mitochondrial DNA-associated Leigh syndrome (ORPHA:255210, occasional)
- MTTP: Abetalipoproteinemia (ORPHA:14, occasional)
- MTX2: mandibuloacral dysplasia progeroid syndrome (OMIM:619127, 4/7)
- MVK: Hyperimmunoglobulinemia D with periodic fever (ORPHA:343, very frequent)
- MYBPC3: hypertrophic cardiomyopathy 4 (OMIM:115197)
- MYD88: Waldenström macroglobulinemia (ORPHA:33226, occasional)
- MYL2: myopathy, myofibrillar, 12, infantile-onset, with cardiomyopathy (OMIM:619424, 4/4)
- MYO5B: cholestasis, progressive familial intrahepatic, 10 (OMIM:619868, 4/5)
- MYPN: Familial isolated restrictive cardiomyopathy (ORPHA:75249, occasional)
- NAE1: neurodevelopmental disorder with dysmorphic facies and ischiopubic hypoplasia (OMIM:620210, 2/4)
- NAGA: Alpha-N-acetylgalactosaminidase deficiency type 3 (ORPHA:79281, frequent); Alpha-N-acetylgalactosaminidase deficiency type 1 (ORPHA:79279, occasional)
- NAGLU: mucopolysaccharidosis type 3B (OMIM:252920)
- NAGS (N-acetylglutamate synthase): Hyperammonemia due to N-acetylglutamate synthase deficiency (ORPHA:927, very rare)
- NCF1: Chronic granulomatous disease (ORPHA:379, very frequent); granulomatous disease, chronic, autosomal recessive, cytochrome b-positive, type 1 (OMIM:233700)
- NCF2: Chronic granulomatous disease (ORPHA:379, very frequent); granulomatous disease, chronic, autosomal recessive, cytochrome b-positive, type 2 (OMIM:233710)
- NCF4: Chronic granulomatous disease (ORPHA:379, very frequent)
- NDUFA1: Isolated complex I deficiency (ORPHA:2609, very frequent)
- NDUFA11: Isolated complex I deficiency (ORPHA:2609, very frequent)
- NDUFA2: mitochondrial complex I deficiency, nuclear type 13 (OMIM:618235, 1/2)
- NDUFA6: Isolated complex I deficiency (ORPHA:2609, very frequent)
- NDUFA9: Isolated complex I deficiency (ORPHA:2609, very frequent)
- NDUFAF1: Isolated complex I deficiency (ORPHA:2609, very frequent); mitochondrial complex I deficiency, nuclear type 11 (OMIM:618234)
- NDUFAF2: Isolated complex I deficiency (ORPHA:2609, very frequent)
- NDUFAF3: Isolated complex I deficiency (ORPHA:2609, very frequent)
- NDUFAF4: Isolated complex I deficiency (ORPHA:2609, very frequent)
- NDUFAF5: Isolated complex I deficiency (ORPHA:2609, very frequent)
- NDUFAF8: Isolated complex I deficiency (ORPHA:2609, very frequent)
- NDUFB10: Isolated complex I deficiency (ORPHA:2609, very frequent)
- NDUFB11: Isolated complex I deficiency (ORPHA:2609, very frequent)
- NDUFB3: Isolated complex I deficiency (ORPHA:2609, very frequent)
- NDUFB9: Isolated complex I deficiency (ORPHA:2609, very frequent)
- NDUFS1: Isolated complex I deficiency (ORPHA:2609, very frequent); mitochondrial complex I deficiency, nuclear type 5 (OMIM:618226, 1/3)
- NDUFS2: Isolated complex I deficiency (ORPHA:2609, very frequent)
- NDUFS3: Isolated complex I deficiency (ORPHA:2609, very frequent)
- NDUFS4: mitochondrial complex I deficiency, nuclear type 1 (OMIM:252010, 1/2); Isolated complex I deficiency (ORPHA:2609, very frequent)
- NDUFS6: Isolated complex I deficiency (ORPHA:2609, very frequent)
- NDUFS7: Isolated complex I deficiency (ORPHA:2609, very frequent); mitochondrial complex I deficiency, nuclear type 3 (OMIM:618224)
- NDUFS8: Isolated complex I deficiency (ORPHA:2609, very frequent)
- NDUFV1 (NADH:ubiquinone oxidoreductase core subunit V1): Isolated complex I deficiency (ORPHA:2609, very frequent)
- NDUFV2: Isolated complex I deficiency (ORPHA:2609, very frequent)
- NEK8: renal-hepatic-pancreatic dysplasia 2 (OMIM:615415); Renal-hepatic-pancreatic dysplasia (ORPHA:294415, very frequent)
- NEU1: Congenital sialidosis type 2 (ORPHA:93400, very rare); sialidosis type 2 (OMIM:256550); Juvenile sialidosis type 2 (ORPHA:93399, occasional)
- NFKBIA (NFKB inhibitor alpha): ectodermal dysplasia and immunodeficiency 2 (OMIM:612132, 1/1)
- NGLY1: Alacrimia-choreoathetosis-liver dysfunction syndrome (ORPHA:404454, occasional); congenital disorder of deglycosylation 1 (OMIM:615273, 1/2)
- NHEJ1: Cernunnos-XLF deficiency (OMIM:611291, 2/2)
- NHP2: Dyskeratosis congenita (ORPHA:1775, occasional)
- NLRP1: autoinflammation with arthritis and dyskeratosis (OMIM:617388, 1/3)
- NLRP3: Muckle-Wells syndrome (ORPHA:575, very frequent); CINCA syndrome (ORPHA:1451, frequent)
- NOP10: Dyskeratosis congenita (ORPHA:1775, occasional)
- NOTCH2: Hajdu-Cheney syndrome (ORPHA:955, occasional)
- NOTCH3: familial partial lipodystrophy type 1 (OMIM:608600)
- NPC1: Niemann-Pick disease, type C1 (OMIM:257220, 7/13)
- NPC2: Niemann-Pick disease, type C2 (OMIM:607625, 5/8)
- NPHP3: Renal-Hepatic-Pancreatic Dysplasia 1 (OMIM:208540, 1/2); Renal-hepatic-pancreatic dysplasia (ORPHA:294415, very frequent)
- NPM1: Dyskeratosis congenita (ORPHA:1775, occasional)
- NRAS (NRAS proto-oncogene, GTPase): Langerhans cell histiocytosis (ORPHA:389, frequent); Noonan syndrome (ORPHA:648, frequent); autoimmune lymphoproliferative syndrome type 4 (OMIM:614470)
- NSD2 (nuclear receptor binding SET domain protein 2): Rauch-Steindl syndrome (OMIM:619695, 1/1)
- NUBPL (NUBP iron-sulfur cluster assembly factor, mitochondrial): Isolated complex I deficiency (ORPHA:2609, very frequent)
- NUDCD3: Omenn syndrome (ORPHA:39041, very frequent)
- OCLN (occludin): pseudo-TORCH syndrome 1 (OMIM:251290)
- OSTM1: autosomal recessive osteopetrosis 5 (OMIM:259720, 1/1); Autosomal recessive malignant osteopetrosis (ORPHA:667, very frequent)
- OTUD5: multiple congenital anomalies-neurodevelopmental syndrome, X-linked (OMIM:301056, 1/10)
- PARN: Dyskeratosis congenita (ORPHA:1775, occasional)
- PC: pyruvate carboxylase deficiency disease (OMIM:266150)
- PCCA: Propionic acidemia (ORPHA:35, frequent); propionic acidemia (OMIM:606054)
- PCCB: Propionic acidemia (ORPHA:35, frequent); propionic acidemia (OMIM:606054)
- PCK1: phosphoenolpyruvate carboxykinase deficiency, cytosolic (OMIM:261680)
- PDCD1: autoimmune disease with susceptibility to mycobacterium tuberculosis (OMIM:621004, 1/1)
- PDGFRA: hypereosinophilic syndrome (OMIM:607685)
- PEPD: prolidase deficiency (OMIM:170100, 4/4); Prolidase deficiency (ORPHA:742, occasional)
- PEX1: Infantile Refsum disease (ORPHA:772, very frequent); peroxisome biogenesis disorder 1A (Zellweger) (OMIM:214100, 1/1); peroxisome biogenesis disorder 1B (OMIM:601539); 1 more
- PEX10: Infantile Refsum disease (ORPHA:772, very frequent); peroxisome biogenesis disorder 6A (Zellweger) (OMIM:614870); Zellweger syndrome (ORPHA:912, very frequent)
- PEX11B: Infantile Refsum disease (ORPHA:772, very frequent); Zellweger syndrome (ORPHA:912, very frequent)
- PEX12: Infantile Refsum disease (ORPHA:772, very frequent); peroxisome biogenesis disorder 3A (Zellweger) (OMIM:614859); Zellweger syndrome (ORPHA:912, very frequent); 1 more
- PEX13: Infantile Refsum disease (ORPHA:772, very frequent); Zellweger syndrome (ORPHA:912, very frequent)
- PEX14: Infantile Refsum disease (ORPHA:772, very frequent); peroxisome biogenesis disorder 13A (Zellweger) (OMIM:614887, 1/1); Zellweger syndrome (ORPHA:912, very frequent)
- PEX16: Infantile Refsum disease (ORPHA:772, very frequent); peroxisome biogenesis disorder 8A (Zellweger) (OMIM:614876); Zellweger syndrome (ORPHA:912, very frequent)
- PEX19: Infantile Refsum disease (ORPHA:772, very frequent); Zellweger syndrome (ORPHA:912, very frequent)
- PEX2: Infantile Refsum disease (ORPHA:772, very frequent); peroxisome biogenesis disorder 5A (Zellweger) (OMIM:614866, 2/4); Zellweger syndrome (ORPHA:912, very frequent)
- PEX26: Infantile Refsum disease (ORPHA:772, very frequent); peroxisome biogenesis disorder 7A (Zellweger) (OMIM:614872); Zellweger syndrome (ORPHA:912, very frequent)
- PEX3: Infantile Refsum disease (ORPHA:772, very frequent); peroxisome biogenesis disorder 10A (Zellweger) (OMIM:614882); Zellweger syndrome (ORPHA:912, very frequent)
- PEX5: Infantile Refsum disease (ORPHA:772, very frequent); peroxisome biogenesis disorder 2A (Zellweger) (OMIM:214110); Zellweger syndrome (ORPHA:912, very frequent)
- PEX6: Infantile Refsum disease (ORPHA:772, very frequent); peroxisome biogenesis disorder 4A (Zellweger) (OMIM:614862, 1/1); peroxisome biogenesis disorder 4B (OMIM:614863); 1 more
- PGM1: PGM1-congenital disorder of glycosylation (OMIM:614921, 2/11)
- PHKA2: glycogen storage disease IXa1 (OMIM:306000, 10/15); Glycogen storage disease due to liver phosphorylase kinase deficiency (ORPHA:264580, very frequent)
- PHKB: glycogen storage disease IXb (OMIM:261750, 10/15); Glycogen storage disease due to liver and muscle phosphorylase kinase deficiency (ORPHA:79240, very frequent)
- PHKG2: glycogen storage disease IXc (OMIM:613027, 3/3); Glycogen storage disease due to liver phosphorylase kinase deficiency (ORPHA:264580, very frequent)
- PIEZO1: dehydrated hereditary stomatocytosis with or without pseudohyperkalemia and/or perinatal edema (OMIM:194380, occasional)
- PIGA (phosphatidylinositol glycan anchor biosynthesis class A): NEURODEVELOPMENTAL DISORDER WITH EPILEPSY AND HEMOCHROMATOSIS (OMIM:301072, 3/6); multiple congenital anomalies-hypotonia-seizures syndrome 2 (OMIM:300868, 2/2)
- PIGL: CHIME syndrome (OMIM:280000, 1/2)
- PIGM: hypercoagulability syndrome due to glycosylphosphatidylinositol deficiency (OMIM:610293, 2/3)
- PIGS: glycosylphosphatidylinositol biosynthesis defect 18 (OMIM:618143, 2/4)
- PIK3C2A: oculocerebrodental syndrome (OMIM:618440)
- PIK3CA: Capillary-lymphatic-venous malformation with segmental distribution (ORPHA:90308, occasional)
- PIK3CD: Activated PI3K-delta syndrome 1 (ORPHA:693661, frequent)
- PIK3R1: Activated PI3K-delta syndrome 2 (ORPHA:693681, occasional)
- PKD2: polycystic kidney disease 2 (OMIM:613095, 1/1)
- PKHD1: Caroli disease (ORPHA:53035, occasional); polycystic kidney disease 4 (OMIM:263200)
- PKLR: pyruvate kinase deficiency of red cells (OMIM:266200, 2/2)
- PLAAT3: lipodystrophy, familial partial, type 9 (OMIM:620683, 5/7)
- PLAGL1: Paternal uniparental disomy of chromosome 6 syndrome (ORPHA:96191, very frequent)
- PLEKHM1: osteopetrosis, autosomal dominant 3 (OMIM:618107, 1/1)
- PMM2: PMM2-congenital disorder of glycosylation (OMIM:212065, 12/20)
- PNPLA2: Primary triglyceride deposit cardiomyovasculopathy (ORPHA:565612, frequent); Neutral lipid storage disease with myopathy (ORPHA:98908, occasional); neutral lipid storage myopathy (OMIM:610717, 2/3)

Phenotype: Hepatomegaly
Abnormally increased size of the liver.
Identifier: HP:0002240
Synonyms: Enlarged liver
Parent terms: is a Visceromegaly; is a Abnormal liver morphology
Child terms with annotated genes: Hepatosplenomegaly (175); Fluctuating hepatomegaly (1)
